Organism: Homo sapiens
Source: Harmonizome dataset GO Biological Process Annotations 2025
Set type: biological process
Association: gene-biological process associations from curated gene annotations
Measurement: association by literature curation

Genes (16):
WNT7B AKT2 ZNF703 JAK2 LATS1 SCRIB ID2 ERBB4 EPHA2 CSF1R WNT4 AKT1 PERP WNT2 IRF6 WNT3

Set: mammary gland epithelium development
The process whose specific outcome is the progression of the mammary gland epithelium over time, from its formation to the mature structure. The mammary gland is a large compound sebaceous gland that in female mammals is modified to secrete milk. (Gene Ontology, GO_0061180)
Link: http://amigo.geneontology.org/amigo/term/GO:0061180
